Organism: Homo sapiens
Source: Enrichr library COMPARTMENTS Curated 2025
Set type: proteins located in a subcellular compartment
Resource: https://compartments.jensenlab.org/Search

Genes (42):
- APPBP2 (amyloid beta precursor protein binding protein 2)
- ASB4 (ankyrin repeat and SOCS box containing 4)
- COMMD1 (copper metabolism domain containing 1)
- CUL2 (cullin 2)
- ELOB (elongin B)
- ELOC (elongin C)
- FEM1B (fem-1 homolog B)
- FEM1C (fem-1 homolog C)
- GLMN (glomulin)
- KLHDC10 (kelch domain containing 10)
- KLHDC2 (kelch domain containing 2)
- KLHDC3 (kelch domain containing 3)
- LRRC75A (leucine rich repeat containing 75A)
- PRAME (PRAME nuclear receptor transcriptional regulator)
- PRAMEF1 (PRAME family member 1)
- PRAMEF10 (PRAME family member 10)
- PRAMEF11 (PRAME family member 11)
- PRAMEF12 (PRAME family member 12)
- PRAMEF13 (PRAME family member 13)
- PRAMEF14 (PRAME family member 14)
- PRAMEF15 (PRAME family member 15)
- PRAMEF17 (PRAME family member 17)
- PRAMEF18 (PRAME family member 18)
- PRAMEF19 (PRAME family member 19)
- PRAMEF2 (PRAME family member 2)
- PRAMEF20 (PRAME family member 20)
- PRAMEF26 (PRAME family member 26)
- PRAMEF27 (PRAME family member 27)
- PRAMEF33 (PRAME family member 33)
- PRAMEF4 (PRAME family member 4)
- PRAMEF5 (PRAME family member 5)
- PRAMEF6 (PRAME family member 6)
- PRAMEF7 (PRAME family member 7)
- PRAMEF8 (PRAME family member 8)
- RBX1 (ring-box 1)
- ZER1 (zyg-11 related cell cycle regulator)
- ZSWIM4 (zinc finger SWIM-type containing 4)
- ZSWIM5 (zinc finger SWIM-type containing 5)
- ZSWIM6 (zinc finger SWIM-type containing 6)
- ZSWIM8 (zinc finger SWIM-type containing 8)
- ZYG11A (zyg-11 family member A, cell cycle regulator)
- ZYG11B (zyg-11 family member B, cell cycle regulator)

Gene set: CUL2-RING UBIQUITIN LIGASE COMPLEX
